# TG(22:2(13Z,16Z)/22:1(13Z)/20:4(8Z,11Z,14Z,17Z))

Organism: Homo sapiens
Source: Harmonizome dataset HMDB Metabolites of Enzymes
Set type: metabolite
Association: protein-metabolite associations by manual literature curation
Measurement: association by literature curation

Genes (34):
- SLC27A1 (solute carrier family 27 member 1)
- LPL (lipoprotein lipase)
- CPT1A (carnitine palmitoyltransferase 1A)
- MOGAT1 (monoacylglycerol O-acyltransferase 1)
- PNLIPRP2 (pancreatic lipase related protein 2 (gene/pseudogene))
- CD36 (CD36 molecule (CD36 blood group))
- MTTP (microsomal triglyceride transfer protein)
- CES1 (carboxylesterase 1)
- PNPLA3 (patatin like domain 3, 1-acylglycerol-3-phosphate O-acyltransferase)
- DGAT1 (diacylglycerol O-acyltransferase 1)
- APOA4 (apolipoprotein A4)
- DGAT2 (diacylglycerol O-acyltransferase 2)
- MGLL (monoglyceride lipase)
- LIPC (lipase C, hepatic type)
- LIPF (lipase F, gastric type)
- P4HB (prolyl 4-hydroxylase subunit beta)
- APOB (apolipoprotein B)
- PNLIPRP1 (pancreatic lipase related protein 1)
- CPT1B (carnitine palmitoyltransferase 1B)
- CPT2 (carnitine palmitoyltransferase 2)
- CETP (cholesteryl ester transfer protein)
- LIPG (lipase G, endothelial type)
- APOA1 (apolipoprotein A1)
- CEL (carboxyl ester lipase)
- PLB1 (phospholipase B1)
- MOGAT2 (monoacylglycerol O-acyltransferase 2)
- APOC3 (apolipoprotein C3)
- PNLIP (pancreatic lipase)
- LIPA (lipase A, lysosomal acid type)
- APOE (apolipoprotein E)
- PNPLA4 (patatin like domain 4, phospholipase and triacylglycerol lipase)
- LIPE (lipase E, hormone sensitive type)
- APOA5 (apolipoprotein A5)
- MOGAT3 (monoacylglycerol O-acyltransferase 3)

Link: http://www.hmdb.ca/metabolites/HMDB54476
